Ethanol Fermentation
Mus musculus, SMPDB, Enrichment Map gene sets

Identifier: SMP0002356
Note: members projected from human orthologs

Genes (4):
Pfkp, Gpi1, Tpi1, Pkm
